pituitary adenoma, growth hormone-secreting, 2
Homo sapiens, GenCC gene-disease validity submissions

Identifier: MONDO:0010492

Genes (1):
- GPR101 (G protein-coupled receptor 101): strong (x-linked, Labcorp Genetics (formerly Invitae)) PMID:27245663 PMID:29678281
